Compound: Florfenicol
Species: Homo sapiens
Database: DSigDB
Evidence: text mining of abstracts

Genes named with it (1):
- KSR1 (kinase suppressor of ras 1): PMID 22345599, 22344651, 21114425, 20970784, 24113548, 21316872
